Structure: Leydig cell
Species: Mus musculus
Database: Alliance of Genome Resources curated wild-type expression
Identifier: EMAPA:29655
Synonyms: fetal Leydig cell
Parent terms: part of interstitium of the testis
Aspect: anatomical structure

Genes expressed here (118):
- Abcc12 (ATP-binding cassette, sub-family C member 12): (TS28, RNA in situ) PMID:12801629
- Acly (ATP citrate lyase): (TS28, knock-in reporter) PMID:14662765
- Acss2 (acyl-CoA synthetase short-chain family member 2): (TS24, RNA in situ) PMID:12049778; (TS22, RNA in situ) PMID:12049778; 2 more
- Actb (actin, beta): (TS28, RNA in situ) PMID:29042633
- Aff4 (AF4/FMR2 family, member 4): (TS28, immunohistochemistry) PMID:16024815
- Agt (angiotensinogen): (TS24, RNA in situ)
- Agtrap (angiotensin II, type I receptor-associated protein): (TS22, RNA in situ); (TS24, RNA in situ)
- Alas1 (aminolevulinic acid synthase 1): (TS24, RNA in situ)
- Aldh1a1 (aldehyde dehydrogenase family 1, subfamily A1): (TS28, RNA in situ) PMID:9166904
- Amh (anti-Mullerian hormone): (TS22, immunohistochemistry) PMID:15590666
- Ar (androgen receptor): (TS26, immunohistochemistry) PMID:37335379; (TS28, immunohistochemistry) PMID:35317954; 2 more
- Arf6 (ARF GTPase 6): (TS28, RNA in situ) PMID:21069828
- Arl13b (ADP-ribosylation factor-like 13B): (TS21, immunohistochemistry) PMID:25224227
- Arnt (aryl hydrocarbon receptor nuclear translocator): (TS28, RNA in situ) PMID:9545558
- Arx (aristaless related homeobox): (TS20, immunohistochemistry) PMID:12379852; (TS22, immunohistochemistry) PMID:12379852
- Bhmt (betaine-homocysteine methyltransferase): (TS28, RNA in situ) PMID:34262907; (TS28, immunohistochemistry) PMID:34262907
- Catsper1au (Catsper1 antisense upstream transcript): (TS28, RNA in situ) PMID:29042633
- Cd2ap (CD2-associated protein): (TS28, immunohistochemistry) PMID:18177421
- Cd99l2 (CD99 antigen-like 2): (TS28, RNA in situ) PMID:12706889
- Cdh1 (cadherin 1): (TS25, immunohistochemistry) PMID:10395010; (TS26, immunohistochemistry) PMID:10395010
- Cdkn1b (cyclin dependent kinase inhibitor 1B): (TS28, immunohistochemistry) PMID:11218061
- Celf1 (CUGBP, Elav-like family member 1): (TS28, knock-in reporter) PMID:17130239; (TS28, immunohistochemistry) PMID:17130239
- Cep164 (centrosomal protein 164): (TS28, knock-in reporter) PMID:31990917
- Chtf18 (CTF18, chromosome transmission fidelity factor 18): (TS28, immunohistochemistry) PMID:18250106
- Crhr1 (corticotropin releasing hormone receptor 1): (TS24, RNA in situ) PMID:34262907
- Crim1 (cysteine rich transmembrane BMP regulator 1): (TS28, knock-in reporter) PMID:17106887; (TS25, RNA in situ) PMID:11084657
- Cyp11a1 (cytochrome P450, family 11, subfamily a, polypeptide 1): (TS20, RNA in situ) PMID:25224227; (TS21, immunohistochemistry) PMID:30067986; 17 more
- Cyp17a1 (cytochrome P450, family 17, subfamily a, polypeptide 1): (TS28, immunohistochemistry) PMID:24899578; (TS28, immunohistochemistry) PMID:32472014; 12 more
- Cyp21a1 (cytochrome P450, family 21, subfamily a, polypeptide 1): (TS27, immunohistochemistry) PMID:17890294
- Cyp26b1 (cytochrome P450, family 26, subfamily b, polypeptide 1): (TS22, RNA in situ); (TS24, RNA in situ); 2 more
- Dkc1 (dyskeratosis congenita 1, dyskerin): (TS28, RNA in situ) PMID:10903840
- Dlx5 (distal-less homeobox 5): (TS24, RNA in situ) PMID:18276760
- Dlx6 (distal-less homeobox 6): (TS24, RNA in situ) PMID:18276760
- Epas1 (endothelial PAS domain protein 1): (TS28, RNA in situ) PMID:9545558
- Eppin (epididymal peptidase inhibitor): (TS28, immunohistochemistry) PMID:12909348
- Esr1 (estrogen receptor 1 (alpha)): (TS26, immunohistochemistry) PMID:37335379
- Fbxo32 (F-box protein 32): (TS24, RNA in situ); (TS22, RNA in situ)
- Gata4 (GATA binding protein 4): (TS28, immunohistochemistry) PMID:10067876; (TS28, RNA in situ) PMID:10067876
- Gja1 (gap junction protein, alpha 1): (TS24, immunohistochemistry) PMID:11596006; (TS26, immunohistochemistry) PMID:11596006; 1 more
- Gsta2 (glutathione S-transferase, alpha 2 (Yc2)): (TS24, RNA in situ)
- Gsta5 (glutathione S-transferase alpha 5): (TS24, RNA in situ)
- Hao2 (hydroxyacid oxidase 2): (TS24, RNA in situ); (TS22, RNA in situ)
- Hectd1 (HECT domain E3 ubiquitin protein ligase 1): (TS28, knock-in reporter) PMID:31301385
- Hephl1 (hephaestin-like 1): (TS28, immunohistochemistry) PMID:20685892
- Hhip (Hedgehog-interacting protein): (TS28, RNA in situ) PMID:10050855
- Hnf4g (hepatocyte nuclear factor 4, gamma): (TS28, immunohistochemistry) PMID:10786614
- Hoxd9 (homeobox D9): (TS28, RNA in situ) PMID:2569970
- Hsd17b3 (hydroxysteroid (17-beta) dehydrogenase 3): (TS28, immunohistochemistry) PMID:23125070
- Hsd3b (hydroxy-delta-5-steroid dehydrogenase, 3 beta- and steroid delta-isomerase cluster): (TS24, immunohistochemistry) PMID:11596006; (TS24, immunohistochemistry) PMID:34262907; 13 more
- Hsd3b1 (hydroxy-delta-5-steroid dehydrogenase, 3 beta- and steroid delta-isomerase 1): (TS22, immunohistochemistry) PMID:12379852; (TS22, immunohistochemistry) PMID:35317954; 8 more
- Igf2bp2 (insulin-like growth factor 2 mRNA binding protein 2): (TS28, immunohistochemistry) PMID:16049158
- Igfbp7 (insulin-like growth factor binding protein 7): (TS24, RNA in situ)
- Inha (inhibin alpha): (TS24, RNA in situ)
- Insl3 (insulin-like 3): (TS22, RNA in situ) PMID:31748609; (TS28, immunohistochemistry) PMID:24780841; 1 more
- Kctd13 (potassium channel tetramerisation domain containing 13): (TS28, immunohistochemistry) PMID:36196997
- Kdr (kinase insert domain protein receptor): (TS25, knock-in reporter) PMID:20848132; (TS28, knock-in reporter) PMID:20848132
- Kit (Kit proto-oncogene receptor tyrosine kinase): (TS28, RNA in situ) PMID:1699718; (TS28, RNA in situ) PMID:1811937
- Kpna3 (karyopherin subunit alpha 3): (TS28, immunohistochemistry) PMID:17654710; (TS24, immunohistochemistry) PMID:17654710
- Kpna4 (karyopherin subunit alpha 4): (TS24, immunohistochemistry) PMID:17654710
- Lbx2 (ladybird homeobox 2): (TS28, RNA in situ) PMID:18304314
- Limk1 (LIM domain kinase 1): (TS20, immunohistochemistry) PMID:21167960
- Mamld1 (mastermind-like domain containing 1): (TS22, RNA in situ) PMID:17086185; (TS20, RNA in situ) PMID:17086185
- Map7 (microtubule-associated protein 7): (TS28, immunohistochemistry) PMID:9745708
- Mast4 (microtubule associated serine/threonine kinase family member 4): (TS28, immunohistochemistry) PMID:33219327; (TS28, RNA in situ) PMID:33219327
- Med1 (mediator complex subunit 1): (TS28, RNA in situ) PMID:9325263
- Mef2a (myocyte enhancer factor 2A): (TS28, immunohistochemistry) PMID:24694307; (TS26, immunohistochemistry) PMID:24694307; 1 more
- Met (met proto-oncogene, receptor tyrosine kinase): (TS26, immunohistochemistry) PMID:17170214
- Msi2 (musashi RNA-binding protein 2): (TS27, immunohistochemistry) PMID:24671879; (TS28, immunohistochemistry) PMID:24671879
- Mybl2 (Myb proto-oncogene like 2): (TS28, RNA in situ) PMID:8808690
- Ncam1 (neural cell adhesion molecule 1): (TS26, immunohistochemistry) PMID:8792212
- Ncoa4 (nuclear receptor coactivator 4): (TS28, immunohistochemistry) PMID:20354146
- Neat1 (nuclear paraspeckle assembly transcript 1 (non-protein coding)): (TS28, RNA in situ) PMID:31299635
- Nol6 (nucleolar protein family 6 (RNA-associated)): (TS28, immunohistochemistry) PMID:11895476
- Nono (non-POU-domain-containing, octamer binding protein): (TS28, immunohistochemistry) PMID:31299635
- Nr0b1 (nuclear receptor subfamily 0, group B, member 1): (TS20, RNA in situ) PMID:9121493; (TS22, RNA in situ) PMID:9121493
- Nr2f2 (nuclear receptor subfamily 2, group F, member 2): (TS28, immunohistochemistry) PMID:24899578; (TS28, immunohistochemistry) PMID:24780841
- Nr5a1 (nuclear receptor subfamily 5, group A, member 1): (TS28, RNA in situ) PMID:16003771; (TS28, RNA in situ) PMID:8413309; 12 more
- Nsdhl (NAD(P) dependent steroid dehydrogenase-like): (TS22, immunohistochemistry) PMID:19631568
- P2rx3 (purinergic receptor P2X, ligand-gated ion channel, 3): (TS22, immunohistochemistry) PMID:12351197
- Pam16 (presequence translocase-asssociated motor 16): (TS28, immunohistochemistry) PMID:12704206
- Phf6 (PHD finger protein 6): (TS28, immunohistochemistry) PMID:17698420
- Pomt2 (protein-O-mannosyltransferase 2): (TS28, immunohistochemistry) PMID:18490429
- Prkar2b (protein kinase, cAMP dependent regulatory, type II beta): (TS22, RNA in situ); (TS24, RNA in situ)
- Ptch1 (patched 1): (TS28, RNA in situ) PMID:9811851
- Ren1 (renin 1 structural): (TS24, RNA in situ) PMID:34262907; (TS24, RNA in situ); 1 more
- Rln1 (relaxin 1): (TS26, immunohistochemistry) PMID:17170214
- Scarb1 (scavenger receptor class B, member 1): (TS24, RNA in situ)
- Scpep1 (serine carboxypeptidase 1): (TS28, immunohistochemistry) PMID:16461364
- Selenop (selenoprotein P): (TS23, RNA in situ) PMID:18956332
- Sfpq (splicing factor proline/glutamine rich (polypyrimidine tract binding protein associated)): (TS28, immunohistochemistry) PMID:31299635
- Sh3gl1 (SH3-domain GRB2-like 1): (TS28, RNA in situ) PMID:10816441
- Slc52a3 (solute carrier protein family 52, member 3): (TS28, immunohistochemistry) PMID:26976849
- Smad4 (SMAD family member 4): (TS28, immunohistochemistry) PMID:27265621
- Socs7 (suppressor of cytokine signaling 7): (TS28, RNA in situ) PMID:15494444
- Sox15 (SRY (sex determining region Y)-box 15): (TS21, RNA in situ) PMID:12915303
- Sparc (secreted acidic cysteine rich glycoprotein): (TS28, RNA in situ) PMID:2440898
- Spata6 (spermatogenesis associated 6): (TS28, RNA in situ) PMID:12771232
- Star (steroidogenic acute regulatory protein): (TS28, RNA in situ) PMID:34262907; (TS24, RNA in situ); 7 more
- Stk16 (serine/threonine kinase 16): (TS28, RNA in situ) PMID:9817935
- Stk17b (serine/threonine kinase 17b (apoptosis-inducing)): (TS28, RNA in situ) PMID:16517594
- Sult1e1 (sulfotransferase family 1E, member 1): (TS28, immunohistochemistry) PMID:9348232; (TS28, RNA in situ) PMID:34262907
- Tardbp (TAR DNA binding protein): (TS28, knock-in reporter) PMID:20040602
- Tex9 (testis expressed gene 9): (TS28, RNA in situ) PMID:9388464
- Tgfb2 (transforming growth factor, beta 2): (TS21, immunohistochemistry) PMID:20346356; (TS27, immunohistochemistry) PMID:20346356; 1 more
- Tgfb3 (transforming growth factor, beta 3): (TS21, immunohistochemistry) PMID:20346356; (TS24, immunohistochemistry) PMID:20346356; 1 more
- Tgfbr1 (transforming growth factor, beta receptor I): (TS21, immunohistochemistry) PMID:20346356; (TS27, immunohistochemistry) PMID:20346356; 1 more
- Tgfbr2 (transforming growth factor, beta receptor II): (TS21, immunohistochemistry) PMID:20346356; (TS27, immunohistochemistry) PMID:20346356; 1 more
- Tgfbr3 (transforming growth factor, beta receptor III): (TS27, immunohistochemistry) PMID:18236212; (TS21, immunohistochemistry) PMID:18236212; 4 more
- Thbs2 (thrombospondin 2): (TS28, immunohistochemistry) PMID:9705966
- Tial1 (Tia1 cytotoxic granule-associated RNA binding protein-like 1): (TS22, immunohistochemistry) PMID:9482885
- Timp2 (tissue inhibitor of metalloproteinase 2): (TS28, RNA in situ) PMID:9285822; (TS28, RNA in situ) PMID:16985004
- Trib2 (tribbles pseudokinase 2): (TS22, knock-in reporter) PMID:18593568
- Tspo (translocator protein): (TS28, immunohistochemistry) PMID:32099945; (TS28, immunohistochemistry) PMID:24040265
- Vdac1 (voltage-dependent anion channel 1): (TS28, immunohistochemistry) PMID:24040265
- Vegfa (vascular endothelial growth factor A): (TS28, RNA in situ) PMID:7683699
- Vnn1 (vanin 1): (TS22, immunohistochemistry) PMID:15590666; (TS24, immunohistochemistry) PMID:15590666; 1 more
- Vsnl1 (visinin-like 1): (TS25, immunohistochemistry) PMID:22138150
- Wsb2 (WD repeat and SOCS box-containing 2): (TS28, RNA in situ) PMID:17504919
